Phytophthora sojae strain P6497: curated Gene Ontology annotations
Source: UniProt-GOA
Evidence codes: EXP inferred from experiment; IDA direct assay; IPI physical interaction

extracellular region (cellular component, GO:0005576)
- CRN63 (Crinkler effector protein 63): located in, EXP PMID:21071601
- XEG1 (Xyloglucan-specific endo-beta-1,4-glucanase 1): located in, EXP PMID:28082413; located in, EXP PMID:26163574
- Avh238 (RxLR effector protein Avh238): located in, EXP PMID:28134441; located in, EXP PMID:30394556
- Avh240 (RxLR effector protein Avh240): located in, EXP PMID:30703565
- Avh5 (RxLR effector protein Avh5): located in, EXP PMID:20655469
- Avh241 (RxLR effector protein Avh241): located in, EXP PMID:22816601
- CRN115 (Crinkler effector protein 115): located in, EXP PMID:21071601
- CRN161 (Crinkler effector protein 161): located in, EXP PMID:26546319
- PSR1 (RxLR effector protein PSR1): located in, EXP PMID:25902521
- Avh23 (RxLR effector protein Avh23): located in, EXP PMID:28318979
- Avh52 (RxLR effector protein Avh52): located in, EXP PMID:30346270
- Avh262 (RxLR effector protein Avh262): located in, EXP PMID:27256489
- Isc1 (Secreted isochorismatase effector Isc1): located in, EXP PMID:25156390
- XLP1 (Inactive glycoside hydrolase XLP1): located in, EXP PMID:28082413

host cell (cellular component, GO:0043657)
- Avh5: located in, EXP PMID:20655469
- CRN115: located in, EXP PMID:21071601

host cell cytoplasm (cellular component, GO:0030430)
- Avh238: located in, EXP PMID:28134441; located in, EXP PMID:30394556
- Avh23: located in, EXP PMID:28318979
- Isc1: located in, EXP PMID:25156390

host cell endoplasmic reticulum (cellular component, GO:0044165)
- Avh262: located in, EXP PMID:27256489

host cell nucleus (cellular component, GO:0042025)
- Avh238: located in, EXP PMID:28134441
- CRN161: located in, EXP PMID:26546319
- PSR1: located in, EXP PMID:25902521
- Avh23: located in, EXP PMID:28318979
- Avh52: located in, EXP PMID:30346270
- Isc1: located in, EXP PMID:25156390

host cell plasma membrane (cellular component, GO:0020002)
- Avh240: located in, EXP PMID:30703565
- Avh241: located in, EXP PMID:22816601

host cellular component (cellular component, GO:0018995)
- XEG1: located in, EXP PMID:26163574

chitin synthase activity (molecular function, GO:0004100)
- CHS1 (Chitin synthase 1): enables, EXP PMID:36131020

isochorismatase activity (molecular function, GO:0008908)
- Isc1: enables, EXP PMID:25156390

protein binding (molecular function, GO:0005515)
- Avh52: enables, IPI with UniProtKB:K7MTW9 PMID:30346270

xyloglucan-specific endo-beta-1,4-glucanase activity (molecular function, GO:0033946)
- XEG1: enables, EXP PMID:26163574

symbiont-mediated disruption of host cell wall (biological process, GO:0052009)
- XEG1: involved in, EXP PMID:26163574

symbiont-mediated perturbation of host transcription (biological process, GO:0052026)
- Avh52: involved in, IDA PMID:30346270
